TIGD6 (tigger transposable element derived 6)
Homo sapiens, ChEA3 tissue library, innate immunity

Content: genes co-expressed with the factor in samples of this tissue

Co-expressed genes (300):
CREG1, ATP6V1E1, GPR108, KCNN4, CTSA, HPS6, YKT6, TXNDC12, VAMP3, ARL8A, SDF2, ZMYND12, PCGF1, SUMF2, UTP3, P2RX4, ZNF438, LRPAP1, LAPTM5, ATP6V1G1, TMEM150B, VSIG10L, VASP, MAN2B2, ATOSB,
SLC39A13, ATP6V1F, TEX261, SCAMP3, RCE1, IGHMBP2, THAP4, GNG10, TXNDC9, FAF2, MYL5, DPH3, HGH1, MARK2, CYB5R1, E2F6, UBE2Q1, ELOVL1, PCTP, IFNGR2, MRPL32, RNF185, RRAS, BSG, MED18,
CEBPB, ZBTB49, GLB1, PCBD1, UXS1, TOR1A, BLOC1S4, EDEM2, HAVCR2, SIGLEC17P, MED8, SLC10A3, INTS15, PHAF1, TDP2, SH3GL1, GTF2H1, MAIP1, PREB, LSM1, IFI27L1, RAB35, SLC35B1, HEXB, SIRPA,
PCYT1A, VPS37C, TOM1, TPRA1, E2F4, RBM42, CTSL, ZNF343, CC2D1B, MBD2, PRNP, SLC35E4, S100A11, HMGXB3, IL10RB, AIF1, ELL2, FERMT3, HMGN2P4, SLC43A3, HEATR3, SMIM7, CD58, SLC52A2, TYROBP,
TMEM185B, GLA, LAIR1, PACC1, CANT1, HCCS, R3HCC1L, EMC7, RNF121, TPCN2, ZHX1-C8orf76, NSUN4, GORAB, CD68, SRPRA, XXBAC-BPG181M17.5, C19orf25, ARHGEF10L, PPP2R1B, EPM2A, HEXA, RNF130, TMBIM6, PSMG2, GALNT6,
IER3IP1, STARD3, TMEM115, RPS19BP1, UBE2M, SIGLEC7, ANGEL1, PEDS1, TMBIM1, ECHS1, ZDHHC5, VAV1, TMEM35B, MAD2L1BP, MTRF1L, CYB5R4, MTX1, SNAPC5, CTSZ, SYS1, VPS18, FADD, IKBKG, HCG4P5, ATP6V0D1,
ITGA5, SGSH, GSDME, GRINA, CYTH4, LRRC47, THAP7, ARL8B, ABHD16A, SLC43A2, MTND2P29, MTCO1P15, CPT2, PPP1R18, TMEM127, UNC50, PPP1CA, SQOR, CD63, RTN2, ARFRP1, WBP2, ZBTB45, C6orf47, ANPEP,
C8orf76, ATG13, RP11-275F13.3, ST3GAL6, PPARD, CRACDL, FDX2, PBDC1, CYTH3, ADRM1, GSR, RILP, CTBS, PRDX1, SLC11A2, NAXE, PLEKHM2, DRG2, GAPDHP61, AP5Z1, NSDHL, PLAUR, C5AR1, DHRSX, ZNF513,
BCL7B, DEPDC7, LOC440461, DOLK, NAA60, HYAL2, ISCU, PANK2, HOMEZ, ZNF646, LACTB, MOB3C, GLRX2, RPP14, C1orf122, XXBAC-BPG248L24.12, PITPNA, ING2, IGKV3D-15, RP11-20I23.3, BOLA2B, OSTM1, FTH1, KCMF1, TMEM234,
ZNF597, CWC15, RP11-1021N1.1, TMEM138, DNASE1L1, GON7, GPR137B, MUL1, AC018755.18, IGKV1-27, GGT1, TMEM59, PPIB, CAMKK1, GPR68, ALKBH1, WDR20, AAMP, CTSB, GLRX3, MAP1S, COMMD5, SLC8B1, SLC61A1, FTL,
ABHD13, PACSIN2, SPI1, CNOT11, ARV1, MRAS, PGAP6, PPP2R3C, PNKD, MS4A4A, RNASEL, TSPAN4, PHF23, PIK3R5, VPS33B, MTATP8P2, EOGT, FIZ1, ZNF222, STK40, MMGT1, STX4, ATP6V1H, USP38, EMILIN2,
ALDH4A1, IFI30, NOP16, RHEB, USB1, GLTPD2, ARCN1, ATG5, NPC2, FAM174C, MRPL40, CGRRF1, PILRA, TBL2, TMED9, TMEM51, TNFRSF1A, HM13, BCAP31, KDSR, N4BP1, RP11-111K18.1, SZRD1, PLIN3, ANXA5
